Relations of Homo sapiens DUX4L3 in curated interaction databases, through Pathway Commons

DUX4L3 interacts with AP2B1 (IntAct) [PMID 35044719].